# clathrin-coated pit

Organism: Rattus norvegicus
Source: Gene Ontology annotations
Aspect: cellular component
Evidence codes: IBA biological aspect of ancestor; IDA direct assay; IEA electronic annotation; ISO sequence orthology; ISS sequence or structural similarity

A part of the endomembrane system in the form of an invagination of a membrane upon which a clathrin coat forms, and that can be converted by vesicle budding into a clathrin-coated vesicle. Coated pits form on the plasma membrane, where they are involved in receptor-mediated selective transport of many proteins and other macromolecules across the cell membrane, in the trans-Golgi network, and on some endosomes.

Genes annotated directly (24):
- Aak1 (AP2 associated kinase 1): located in, ISS; IEA
- Ackr3 (atypical chemokine receptor 3): located in, ISS; IEA; ISO
- Adcy8 (adenylate cyclase 8): located in, IDA PMID:19158400
- Bcl2l1 (Bcl2-like 1): colocalizes with, IDA PMID:23792689
- Bmpr2 (bone morphogenetic protein receptor type 2): is active in, ISO
- Ccdc32 (coiled-coil domain containing 32): located in, ISO | part of, ISS
- Cdhr5 (cadherin-related family member 5): located in, IDA PMID:10801787
- Clta (clathrin, light chain A): located in, IDA PMID:14985443
- Cttn (cortactin): located in, IDA PMID:19995918; IEA
- Cubn (cubilin): located in, IDA PMID:14576052; IEA; ISO
- Dab2 (DAB adaptor protein 2): is active in, IBA | located in, IEA; ISO
- Dnm1 (dynamin 1): located in, ISS; IEA; ISO
- Dnm1l (dynamin 1-like): colocalizes with, IDA PMID:23792689 | located in, IEA
- Dnm2 (dynamin 2): located in, IDA PMID:19995918; IDA PMID:9725914; IEA; ISO
- Fcho1 (FCH and mu domain containing endocytic adaptor 1): is active in, IBA; ISO | located in, IEA; ISO
- Fcho2 (FCH and mu domain containing endocytic adaptor 2): is active in, IBA; ISO | located in, ISS; IEA; ISO
- Gas7 (growth arrest specific 7): is active in, IBA
- Inpp5f (inositol polyphosphate-5-phosphatase F): colocalizes with, IEA | located in, ISO
- Itsn1 (intersectin 1): located in, IDA PMID:19258322; IEA; ISO
- Necap2 (NECAP endocytosis associated 2): located in, ISS
- Picalm (phosphatidylinositol binding clathrin assembly protein): is active in, IBA | located in, ISS; IEA; ISO
- Slc2a4 (solute carrier family 2 member 4): located in, IDA PMID:1881917
- Snap91 (synaptosome associated protein 91): is active in, IBA
- Sphk1 (sphingosine kinase 1): located in, ISS; IEA; ISO

Genes annotated directly: located in, IEA (14):
Atat1, Epn1, Ap1s3, Sh3bp4, Arrb2, Ap1g1, Vldlr, Fnbp1, Ap1s2, Ocrl, Arrb1, Ap1s1, ENSRNOG00000063241, App

Genes annotated directly: located in, IEA; ISO (12):
Ap2m1, Tnk2, Hip1r, Eps15, Ldlr, Sgip1, Lrp2, Snx9, Fchsd2, Rab35, Necap1, Tfrc

Genes annotated directly: located in, ISO (11):
Cltc, Dgkd, Epn3, Hspd1, Numb, Reps1, Sele, Sort1, Ston1, Tf, Tfap2a

Shown not to apply (1):
- Myo6 (myosin VI): located in, ISO

Further genes annotated to more specific terms (11):
- Ap2a1 (adaptor related protein complex 2 subunit alpha 1)
- Ap2a2 (adaptor related protein complex 2 subunit alpha 2)
- Ap2b1 (adaptor related protein complex 2 subunit beta 1)
- Ap2s1 (adaptor related protein complex 2 subunit sigma 1)
- Btbd8 (BTB domain containing 8)
- Cltb (clathrin, light chain B)
- Eps15l1 (epidermal growth factor receptor pathway substrate 15-like 1)
- Slc18a3 (solute carrier family 18 member A3)
- Ston2 (stonin 2)
- Synj1 (synaptojanin 1)
- Tbc1d5 (TBC1 domain family, member 5)

Identifier: GO:0005905
Synonyms: coated pit
Parent terms: is a membrane; part of endomembrane system
Child terms with annotated genes: clathrin coat of coated pit (19)
